# bile acid metabolic process

Organism: Homo sapiens
Source: Harmonizome dataset GO Biological Process Annotations 2015
Set type: biological process

The chemical reactions and pathways involving bile acids, any of a group of steroid carboxylic acids occurring in bile, where they are present as the sodium salts of their amides with glycine or taurine. (Gene Ontology, GO_0008206)

Genes (39):
- AKR1C4 (aldo-keto reductase family 1 member C4)
- BAAT (bile acid-CoA:amino acid N-acyltransferase)
- CYP7A1 (cytochrome P450 family 7 subfamily A member 1)
- LEP (leptin)
- ABCB11 (ATP binding cassette subfamily B member 11)
- SLCO1B3 (solute carrier organic anion transporter family member 1B3)
- SLCO1A2 (solute carrier organic anion transporter family member 1A2)
- CYP8B1 (cytochrome P450 family 8 subfamily B member 1)
- FABP6 (fatty acid binding protein 6)
- HSD17B4 (hydroxysteroid 17-beta dehydrogenase 4)
- ABCC3 (ATP binding cassette subfamily C member 3)
- SCP2 (sterol carrier protein 2)
- CYP46A1 (cytochrome P450 family 46 subfamily A member 1)
- HSD3B7 (hydroxy-delta-5-steroid dehydrogenase, 3 beta- and steroid delta-isomerase 7)
- STAR (steroidogenic acute regulatory protein)
- ACAA1 (acetyl-CoA acyltransferase 1)
- SLC10A2 (solute carrier family 10 member 2)
- SULT2A1 (sulfotransferase family 2A member 1)
- SLC27A5 (solute carrier family 27 member 5)
- AMACR (alpha-methylacyl-CoA racemase)
- PEX2 (peroxisomal biogenesis factor 2)
- SLC27A2 (solute carrier family 27 member 2)
- ARV1 (ARV1 fatty acid homeostasis modulator)
- ACOX2 (acyl-CoA oxidase 2)
- NPC1 (NPC intracellular cholesterol transporter 1)
- NR5A2 (nuclear receptor subfamily 5 group A member 2)
- SLCO1B1 (solute carrier organic anion transporter family member 1B1)
- CYP39A1 (cytochrome P450 family 39 subfamily A member 1)
- CH25H (cholesterol 25-hydroxylase)
- CYP27A1 (cytochrome P450 family 27 subfamily A member 1)
- CYP7B1 (cytochrome P450 family 7 subfamily B member 1)
- ACOT8 (acyl-CoA thioesterase 8)
- SLC10A1 (solute carrier family 10 member 1)
- NR1H4 (nuclear receptor subfamily 1 group H member 4)
- AKR1D1 (aldo-keto reductase family 1 member D1)
- GBA2 (glucosylceramidase beta 2)
- ATP8B1 (ATPase phospholipid transporting 8B1)
- AKR1C1 (aldo-keto reductase family 1 member C1)
- ALB (albumin)

Link: http://amigo.geneontology.org/amigo/term/GO:0008206
